# Increased Urine Chloride Ion Level MP:0011459

Organism: Mus musculus
Source: Enrichr library MGI Mammalian Phenotype Level 4 2024
Set type: genes associated with a phenotype
Resource: http://www.informatics.jax.org/

Genes (11):
- Stub1 (STIP1 homology and U-Box containing protein 1)
- Wnk4 (WNK lysine deficient protein kinase 4)
- Slc5a2 (solute carrier family 5 (sodium/glucose cotransporter), member 2)
- Cldn4 (claudin 4)
- Clcnka (chloride channel, voltage-sensitive Ka)
- Umod (uromodulin)
- Slc4a11 (solute carrier family 4, sodium bicarbonate transporter-like, member 11)
- Cldn7 (claudin 7)
- Tfcp2l1 (transcription factor CP2-like 1)
- Mmut (methylmalonyl-Coenzyme A mutase)
- Kcnk5 (potassium channel, subfamily K, member 5)
